# PMC7991804 F2

Organism: Homo sapiens
Source: Enrichr library PFOCR Pathways 2023
Set type: genes read from a pathway figure of a published paper
Resource: https://pfocr.wikipathways.org/

Genes (11):
SGK1 BCL2 NR3C1 PTEN CASP1 MTOR MYC FLT3 GC HES1 CRLF2

Study: PMC7991804
